Cell type: Hematopoietic stem cell-derived macrophage, Bone
Species: Mus musculus
Database: CellMarker 2.0
Papers: Erythromyeloid progenitors give rise to a population of osteoclasts that contribute to bone homeostasis and repair. Nature cell biology 2020 (PMID 31907410)
Tissue: Bone
Condition: normal

Marker genes (2):
- Ifitm3 (interferon induced transmembrane protein 3): experiment (PMID 31907410)
- Ccr2 (C-C motif chemokine receptor 2): experiment (PMID 31907410)
